Organism: Homo sapiens
Source: ChEA3 tissue library, ovary
Content: genes co-expressed with the factor in samples of this tissue

Co-expressed genes (300):
SUCNR1, IGHV1-12, PTF1A, VENTXP3, RP11-274M17.2, OR4T1P, HSPD1P14, PIP4P1, LEMD1, NTAN1P3, IGHV3-79, SLC25A15P5, LYPD6B, RAD54B, NAPRT, EPHA1, ARL6IP4, CMTM8, GRP, SIGIRR, CHCHD2, AQP5, RPS29, SYNGR2, UBL5P3,
IRX6, ZNF219, MAL2, GMPSP1, AC074338.4, RP11-328L11.1, MTND6P12, FAU, CAPN12, RP11-366M4.17, LCE3D, RP11-356M20.2, GSC, RPL10AP2, RP11-126O22.6, LMO3, DIO1, RPS23P8, COL8A1, FAM180A, RP11-318A15.7, RP11-889L3.4, RPL27A, PHKBP1, MED30,
FBXO21, NDUFAF8, ARHGEF26, DPY19L4, RP11-113I24.1, NSUN5P2, CETN3, CTD-2193P3.1, FGF8, NPM3, JDP2, TTC5, NOP56P1, SELENOH, SLC38A2, RP11-402P6.13, CEMP1, RPS12, CTNNBIP1, AC079150.2, MRPS26, RP11-563H6.1, SMIM19, PARD6A, RP11-691N7.6,
IGHV3OR15-7, EEF1DP5, FGF23, SPAG7, MGMT, SPIN4, NKX6-2, CDS1, RPS6P7, MTND6P24, CTD-2510F5.6, RP11-667M19.1, RP11-126O22.1, LCE3E, C1GALT1, POP7, IVL, LCMT2, RP11-8L18.2, RPL10P3, TUSC2, UBALD2, RP11-235D19.2, ARL8A, TMEM9B,
TMEM125, AAMDC, RP11-40C6.2, CMTM7, RP11-306K13.1, RP11-715G15.2, APH1A, FCN1, FASTK, RP11-126D17.1, CYRIB, RP11-126O22.5, KCNK15, CCNB1IP1, GCC1, LDHAL6A, KISS1, RP11-777B9.5, CRIP2, LAMTOR1, ALKBH7, JTB, CACNG4, AZIN1, RPL23P4,
RP11-126O22.3, PPP1R14B, ARTN, H4C3, P2RY6, BTF3L4, PLEKHF2, RPS28, BEX5, FGF3, TPRG1L, DNAJB5P1, OR8R1P, FBL, CLIC2, CTD-2062F14.2, AFG3L2P1, NOX1, RNASEH2C, RP11-166B14.1, HMGN1P8, RFK, PCYOX1L, ZNF503, AC006509.7,
PYDC2, SF3B5, PROKR2, ATP5MC1P6, GEMIN2, RP1-22N22.1, DMAC1, PAGR1, ESRP1, SOX15, RP1-199H16.6, CKMT2, PIM3, STK33P1, TMEM223, RP11-126O22.2, DPP6, TSEN34, MBP, CYC1, RDM1, SOX10, IGKV2-28, CALHM6, NSUN5,
GRAMD4P8, AC004386.4, BID, OSR2, CIDEB, RNF181, TSNARE1, SOAT2, DERL1, MED19, RP3-399J4.2, AC024060.1, LRIG3, XAGE2, RP11-392P7.1, HMGN1P26, RP11-111F5.1, MT1M, RP11-36C20.1, MTND1P23, TBCA, RPL37P6, RPL23AP57, RP11-703I16.3, AC144530.1,
FAM107A, VPS28, RP11-582E3.5, SNRPB2, ATG2A, PTCD2P1, AL928654.7, RASA4DP, RAB2B, MAFF, RAB2A, CST6, Z95704.3, SVIP, SPON1, RPS27A, RPS9, RP11-384L8.2, EXOGP1, CPT1A, MAL, ARSK, ITPA, NDUFA2, KRT18P15,
RPL17P17, TPT1P5, HOMER3, SEC11A, RP11-126O22.11, ANKRD46, KRT10, AC016753.1, THG1L, TFAP2C, RP11-277I20.2, FAM174B, TTI2, EPHA3, SNTB1, RPSAP73, SLC66A2, APEX1, NDUFB1, CIMIP2B, GPR52, IRX1, POP5, NDUFC2, IGHV1-68,
HNRNPA1P55, MYL10, RP11-1029F8.1, RP11-208G20.2, MCMDC2, UQCC3, CKS1B, ATP5MG, TIMMDC1, ZNF596, TAGLN2, TIMM8B, KRT18P9, RP11-58A17.3, CLVS1, CCNP, RP11-560A7.1, GPR37, PCMTD1P3, PTCRA, SIVA1, MMP11, IL3, RP4-728D4.3, RP11-883G10.1,
SLC30A2, NDUFB5, ATP5MC3, H1-10, CHLSN, CLDN7, TSTD1, MLLT10P1, AC018442.1, RP11-126O22.4, DDT, SLC35D4, SLC25A5P5, DRG1, ABHD11, TMEM147, HINT2, RP6-218J18.2, AMELX, RP11-174N3.4, KRTAP10-13P, RP11-97N10.1, RP11-397E7.4, POLR2G, SUMO2P17

Transcription factor: FOXB1 (forkhead box B1)
